PMC3646067 F1
Homo sapiens, Enrichr library PFOCR Pathways 2023

Study: PMC3646067
Set type: genes read from a pathway figure of a published paper
Resource: https://pfocr.wikipathways.org/

Genes (9):
CAT CD36 CPT2 IRS1 IRS2 MTOR TG TRA TRO
